Organism: Homo sapiens
Source: Enrichr library Rummagene signatures
Set type: gene sets mined from supplementary tables of open-access papers
Resource: https://rummagene.com/

Labelled down (9):
PAQR4 ENAM PKMYT1 LDHA INTS8 ZNF740 GCFC2 PCGF2 PHF10

Set: PMC6218627-fimmu-09-02533.nxml--DOWN Gene
Study: PMC6218627
